extracellular ligand-gated monoatomic ion channel activity
Mus musculus, Gene Ontology annotations

Enables the transmembrane transfer of an ion by a channel that opens when a specific extracellular ligand has been bound by the channel complex or one of its constituent parts.

Identifier: GO:0005230
Parent terms: is a ligand-gated monoatomic ion channel activity
Child terms with annotated genes: excitatory extracellular ligand-gated monoatomic ion channel activity (37); inhibitory extracellular ligand-gated monoatomic ion channel activity (8); transmitter-gated monoatomic ion channel activity (60)
Aspect: molecular function
Evidence codes: IEA electronic annotation; ISO sequence orthology; ISS sequence or structural similarity

Genes annotated directly (2):
- Gria2 (glutamate receptor, ionotropic, AMPA2 (alpha 2)): enables, ISO
- Trpv1 (transient receptor potential cation channel, subfamily V, member 1): enables, ISS; ISO; IEA

Genes annotated directly: enables, IEA (42):
- Gabrp (gamma-aminobutyric acid type A receptor subunit pi)
- Chrna5 (cholinergic receptor, nicotinic, alpha polypeptide 5)
- Gabrd (gamma-aminobutyric acid (GABA) A receptor, subunit delta)
- Glrb (glycine receptor, beta subunit)
- Htr3a (5-hydroxytryptamine (serotonin) receptor 3A)
- Chrna4 (cholinergic receptor, nicotinic, alpha polypeptide 4)
- Htr3b (5-hydroxytryptamine (serotonin) receptor 3B)
- Gabra6 (gamma-aminobutyric acid type A receptor subunit alpha 6)
- Chrna9 (cholinergic receptor, nicotinic, alpha polypeptide 9)
- Gabrg1 (gamma-aminobutyric acid type A receptor subunit gamma 1)
- Glra3 (glycine receptor, alpha 3 subunit)
- Gabrb2 (gamma-aminobutyric acid type A receptor subunit beta 2)
- Gabrg2 (gamma-aminobutyric acid type A receptor, subunit gamma 2)
- Chrna1 (cholinergic receptor nicotinic alpha 1 subunit)
- Gabra1 (gamma-aminobutyric acid type A receptor subunit alpha 1)
- Gabra5 (gamma-aminobutyric acid type A receptor subunit alpha 5)
- Chrnb1 (cholinergic receptor nicotinic beta 1 subunit)
- Chrng (cholinergic receptor, nicotinic, gamma polypeptide)
- Gabra4 (gamma-aminobutyric acid type A receptor subunit alpha 4)
- Glra1 (glycine receptor, alpha 1 subunit)
- Gabra2 (gamma-aminobutyric acid type A receptor subunit alpha 2)
- Chrna2 (cholinergic receptor nicotinic alpha 2 subunit)
- Chrnb4 (cholinergic receptor, nicotinic, beta polypeptide 4)
- Chrna10 (cholinergic receptor, nicotinic, alpha polypeptide 10)
- Chrna3 (cholinergic receptor, nicotinic, alpha polypeptide 3)
- Gabrr3 (gamma-aminobutyric acid type A receptor subunit rho 3)
- Gabrg3 (gamma-aminobutyric acid type A receptor, subunit gamma 3)
- Chrna7 (cholinergic receptor, nicotinic, alpha polypeptide 7)
- Chrnb2 (cholinergic receptor nicotinic beta 2 subunit)
- Gabrq (gamma-aminobutyric acid type A receptor subunit theta)
- Gabra3 (gamma-aminobutyric acid type A receptor subunit alpha 3)
- Chrna6 (cholinergic receptor, nicotinic, alpha polypeptide 6)
- Glra4 (glycine receptor, alpha 4 subunit)
- Gabrr2 (gamma-aminobutyric acid type A receptor subunit rho 2)
- Chrnd (cholinergic receptor, nicotinic, delta polypeptide)
- Glra2 (glycine receptor, alpha 2 subunit)
- Gabrb3 (GABRB3, gamma-aminobutyric acid type A receptor subunit beta 3)
- Gabrr1 (gamma-aminobutyric acid type A receptor subunit rho 1)
- Gabrb1 (gamma-aminobutyric acid type A receptor subunit beta 1)
- Gabre (gamma-aminobutyric acid (GABA) A receptor, subunit epsilon)
- Chrnb3 (cholinergic receptor, nicotinic, beta polypeptide 3)
- Chrne (cholinergic receptor, nicotinic, epsilon polypeptide)

Further genes annotated to more specific terms (27):
P2rx2, Gria1, Grik2, Grik3, Grid1, Grin3a, Grin2d, P2rx4, Grin2b, Grik4, Slc1a7, Grik5, Grin2a, Grin3b, Grik1, P2rx3, Slc17a7, P2rx1, Gria4, P2rx6, P2rx7, Grin1, Grid2, Gria3, Grin2c,
P2rx5, Chrm5
